# PMC5072731 F7

Organism: Homo sapiens
Source: Enrichr library PFOCR Pathways 2023
Set type: genes read from a pathway figure of a published paper
Resource: https://pfocr.wikipathways.org/

Genes (10):
- TRAF6 (TNF receptor associated factor 6)
- TRAF3 (TNF receptor associated factor 3)
- MYD88 (MYD88 innate immune signal transduction adaptor)
- TLR6 (toll like receptor 6)
- CTSK (cathepsin K)
- IRAK4 (interleukin 1 receptor associated kinase 4)
- CD40 (CD40 molecule)
- TLR7 (toll like receptor 7)
- MAX (MYC associated transcriptional regulator X)
- FADD (Fas associated via death domain)

Study: PMC5072731
